perinuclear endoplasmic reticulum (GO:0097038)
Mus musculus, miEAA, GO Annotations indirect mature

microRNAs (50):
mmu-miR-181c-5p, mmu-miR-669c-5p, mmu-miR-1931, mmu-miR-1199-5p, mmu-miR-324-3p, mmu-miR-149-5p, mmu-miR-3475-3p, mmu-miR-1b-5p, mmu-miR-24-3p, mmu-miR-1264-3p, mmu-miR-3065-5p, mmu-miR-466l-3p, mmu-miR-3106-5p, mmu-miR-466p-3p, mmu-miR-29b-3p, mmu-miR-466c-3p, mmu-miR-3089-5p, mmu-miR-129-5p, mmu-miR-5114, mmu-miR-181a-5p, mmu-miR-543-3p, mmu-miR-122-5p, mmu-miR-181b-5p, mmu-miR-546, mmu-miR-450b-5p,
mmu-miR-466b-3p, mmu-miR-5133, mmu-miR-15a-5p, mmu-miR-17-5p, mmu-miR-297a-5p, mmu-miR-493-3p, mmu-miR-136-5p, mmu-miR-29c-3p, mmu-miR-377-3p, mmu-miR-34b-5p, mmu-miR-669n, mmu-miR-374b-5p, mmu-miR-342-3p, mmu-miR-369-3p, mmu-miR-23b-3p, mmu-miR-9-5p, mmu-miR-301b-3p, mmu-miR-181d-5p, mmu-miR-3093-5p, mmu-miR-340-5p, mmu-miR-139-5p, mmu-miR-425-5p, mmu-miR-770-5p, mmu-miR-29a-3p, mmu-miR-7b-5p
